# X-linked agammaglobulinemia

Organism: Mus musculus
Source: Alliance of Genome Resources disease annotations
Evidence codes: IEA electronic annotation; TAS traceable author statement

An agammaglobulinemia that is that has material basis in a mutation in the Bruton's tyrosine kinase (BTK) gene on the X chromosome resulting in X-linked agammaglobulinemia type 1, which is an immunodeficiency characterized by the failure to produce mature B lymphocytes, and associated with a failure of Ig heavy chain rearrangement.

Associated genes (2):
- Btk (Bruton agammaglobulinemia tyrosine kinase): implicated, TAS (Btk<tm1Gsv>) PMID:8890160; TAS (Btk<tm1Wk>) PMID:7552994; TAS (Btk<xid>) PMID:805203 | implicated via orthology, IEA based on BTK (Hsa)
- Pik3r1 (phosphoinositide-3-kinase regulatory subunit 1): implicated, TAS (Pik3r1<tm1Dfr>) PMID:11062485; TAS (Pik3r1<tm1Dfr>) PMID:9888855; TAS (Pik3r1<tm1Tka>) PMID:9888854

Further genes annotated to more specific terms (1):
Sh3kbp1

Identifier: DOID:14179
Synonyms: agammaglobulinemia, Bruton tyrosine kinase; agammaglobulinemia, BTK; AGAMMAGLOBULINEMIA, X-LINKED, TYPE 1; Agammaglobulinemia, X-Linked, Type I; AGMX1; Bruton's agammaglobulinaemia
Parent terms: is a X-linked recessive disease; is a agammaglobulinemia
Child terms with annotated genes: immunodeficiency 61 (1)
